Organism: Bos taurus
Source: Gene Ontology annotations
Aspect: biological process
Evidence codes: IBA biological aspect of ancestor; IEA electronic annotation; ISS sequence or structural similarity; NAS non-traceable author statement

Genes annotated directly (6):
- CCK (cholecystokinin): involved in, ISS PMID:15152034
- ZDHHC17 (zinc finger DHHC-type palmitoyltransferase 17): involved in, IBA; IEA
- SSNA1 (SS nuclear autoantigen 1): involved in, ISS; IEA
- S100B (S100 calcium binding protein B): involved in, NAS PMID:11264299
- CDK5 (cyclin dependent kinase 5): involved in, ISS; IBA
- RAB3A (RAB3A, member RAS oncogene family): involved in, ISS; IBA

Genes annotated directly: involved in, IBA (22):
CELSR3, MAP1A, ACTB, ACTBL2, SLITRK6, TRIM46, SLITRK4, LOC112445824, SLITRK3, SMN2, MAP1S, ACTL8, PLPPR4, FAT4, SLITRK1, MAP1B, CELSR1, ACTG1, SLITRK2, SLITRK5, CDH23, NTNG1

Genes annotated directly: involved in, IEA (11):
- WNT5A (Wnt family member 5A)
- SCN11A (sodium voltage-gated channel alpha subunit 11)
- NEFH (neurofilament heavy chain)
- NTN3 (netrin 3)
- SPAST (spastin)
- TAOK2 (TAO kinase 2)
- SEMA4A (semaphorin 4A)
- STK11 (serine/threonine kinase 11)
- ULK1 (unc-51 like autophagy activating kinase 1)
- CNTNAP1 (contactin associated protein 1)
- PRICKLE1 (prickle planar cell polarity protein 1)

Genes annotated directly: involved in, ISS (4):
AFG3L2, ATL1, LLGL1, RAB8A

Further genes annotated to more specific terms (109):
PTPRJ, CSF1R, DCC, SMO, PLXNA4, ARHGAP35, SEMA6C, EPHA7, SEMA4D, EFNB2, LAMA1, LAMB2, USP33, CNTN5, PTPRO, EPHA8, ADAM17, GFRA3, SEMA3E, VANGL2, IGSF9, A0AAF6ZA83, SEMA6A, UNC5D, EFNB3,
RAC1, EDN2, EDN1, TUBB3, EPHA10, EFNA1, SLIT1, EDNRA, GAP43, NRP1, SEMA3A, CDK5R2, SEMA6D, FOXB1, POU4F2, EFNA3, EPHB3, EPHA4, NRP2, PTPRM, SLIT2, RTN4RL1, KIFBP, EPHA3, LHX9,
SEMA3B, SEMA6B, RIC1, STXBP1, COBL, CYFIP1, NTRK1, MYOT, NELL2, ARK2C, EPHB1, NFIB, MEGF9, PPP1R8, L1CAM, SEMA5B, PTK7, EPHB6, TENM3, ROBO3, ROBO2, TENM1, LAMB4, SEMA3C, NTN1,
DAG1, LAMC1, SEMA3G, NEO1, LAMB1, EPHB2, NPTN, ALCAM, ARHGEF25, SEMA4B, FNDC1, SPTBN4, ROBO1, EFNA5, CNTN6, CNTN1, PLXNA3, DSCAM, C5H12orf57, NCAM1, PAFAH1B1, CNTN4, CHN1, SEMA5A, PALLD,
FLRT3, B4GALT6, NEXN, DRAXIN, LAMC3, CDK5R1, NPTX1, LAMB3, NTN5

GO term: axonogenesis
De novo generation of a long process of a neuron, including the terminal branched region. Refers to the morphogenesis or creation of shape or form of the developing axon, which carries efferent (outgoing) action potentials from the cell body towards target cells.
Identifier: GO:0007409
Synonyms: axon morphogenesis; neuron long process generation
Parent terms: is a neuron projection morphogenesis; part of cell morphogenesis involved in neuron differentiation; part of axon development
Child terms with annotated genes: axon guidance (98); axon target recognition (2); central nervous system neuron axonogenesis (9); collateral sprouting (3); axon extension (10); axonogenesis involved in innervation (4); axon arborization (1)
